Term: Cushing Syndrome
Species: Homo sapiens
Database: DISEASES (Jensen lab), knowledge channel; confidence from 1 to 5
Description: A condition caused by prolonged exposure to excess levels of cortisol (HYDROCORTISONE) or other GLUCOCORTICOIDS from endogenous or exogenous sources. It is characterized by upper body OBESITY; OSTEOPOROSIS; HYPERTENSION; DIABETES MELLITUS; HIRSUTISM; AMENORRHEA; and excess body fluid. Endogenous Cushing syndrome or spontaneous hypercortisolism is divided into two groups, those due to an excess of ADRENOCORTICOTROPIN and those that are ACTH-independent.
Identifier: DOID:9005158
Synonyms: Cushing's syndrome
Parent terms: is a syndrome; is a adrenal gland hyperfunction

Genes annotated directly: confidence 4, UniProtKB-KW (9):
- AIP (AHR interacting HSP90 co-chaperone)
- ARMC5 (armadillo repeat containing 5)
- GNAS (GNAS complex locus)
- KDM1A (lysine demethylase 1A)
- PDE11A (phosphodiesterase 11A)
- PDE8B (phosphodiesterase 8B)
- PRKACA (protein kinase cAMP-activated catalytic subunit alpha)
- PRKAR1A (protein kinase cAMP-dependent type I regulatory subunit alpha)
- USP8 (ubiquitin specific peptidase 8)
